Organism: Homo sapiens
Source: Enrichr library Rummagene signatures
Set type: gene sets mined from supplementary tables of open-access papers
Resource: https://rummagene.com/

Labelled up (29):
ARC CSMD2 CXXC5 DCLK1 EGR1 EGR3 F3 FOS FOSL2 GADD45B GJA3 HBEGF HMGA2 ID1 ID3 IER5L IRF5 JUNB LRRC8C MAFF NOG PAPPA RARA RTN4 RUNX1
RUNX1T1 SKIL SPP1 TNC

Gene list: PMC5690679-pone.0188082.s006.xlsx-Sheet1-Commonly Up-Regulated
Study: PMC5690679
